Organism: Mus musculus
Source: TFLink, small- and large-scale evidence (part 1 of 5)

Targets (14650):
1110004F10Rik, 1500011B03Rik, 1600014C23Rik, 1700001O22Rik, 1700010I14Rik, 1700012B07Rik, 1700020A23Rik, 1700029H14Rik, 1700056E22Rik, 1700064H15Rik, 1700069L16Rik, 1700102P08Rik, 1810010H24Rik, 1810024B03Rik, 1810049J17Rik, 1810062G17Rik, 2010109A12Rik, 2010315B03Rik, 2200002D01Rik, 2210016L21Rik, 2210017I01Rik, 2210418O10Rik, 2310009B15Rik, 2310022A10Rik, 2310033P09Rik,
2310057M21Rik, 2310061I04Rik, 2410002F23Rik, 2410137M14Rik, 2510039O18Rik, 2610008E11Rik, 2610021A01Rik, 2610028H24Rik, 2700049A03Rik, 2810021J22Rik, 2810408A11Rik, 3110001I22Rik, 3110070M22Rik, 3300002I08Rik, 3425401B19Rik, 4833439L19Rik, 4921504E06Rik, 4930404H24Rik, 4930408O17Rik, 4930432M17Rik, 4930442H23Rik, 4930444P10Rik, 4930447A16Rik, 4930469K13Rik, 4930503L19Rik,
4930507D05Rik, 4930518I15Rik, 4930519G04Rik, 4930519P11Rik, 4930522L14Rik, 4930523C07Rik, 4930524J08Rik, 4930535I16Rik, 4930544D05Rik, 4930544L04Rik, 4930550C14Rik, 4930555F03Rik, 4930558K02Rik, 4930564D02Rik, 4930579F01Rik, 4931422A03Rik, 4933406P04Rik, 4933407L21Rik, 4933408J17Rik, 4933415A04Rik, 4933424G06Rik, 4933427D06Rik, 4933427D14Rik, 4933430I17Rik, 5730507C01Rik,
5730522E02Rik, 6030452D12Rik, 6030469F06Rik, 6030498E09Rik, 6330409D20Rik, 6430548M08Rik, 6430550D23Rik, 6820408C15Rik, 7530416G11Rik, 8030441M13Rik, 9030612E09Rik, 9130008F23Rik, 9130213A22Rik, 9130230L23Rik, 9330159F19Rik, 9430015G10Rik, 9430097D07Rik, 9530068E07Rik, A130051J06Rik, A130057D12Rik, A1bg, A1cf, A230052G05Rik, A2m, A330017A19Rik,
A430033K04Rik, A4galt, A530016L24Rik, A530084C06Rik, A630001G21Rik, A630076J17Rik, A730015C16Rik, A730049H05Rik, A730061H03Rik, A730071L15Rik, A830005F24Rik, A930002H24Rik, A930003A15Rik, A930004D18Rik, A930009A15Rik, A930033H14Rik, AA474408, AA986860, Aaas, Aacs, Aadac, Aadacl2fm1, Aadat, Aagab, Aak1,
Aamdc, Aamp, Aar2, Aard, Aars1, Aars2, Aarsd1, Aasdh, Aasdhppt, Aass, Aatf, Aatk, Abat, Abca1, Abca14, Abca15, Abca17, Abca2, Abca3, Abca4, Abca5, Abca6, Abca7, Abca8a, Abca8b,
Abca9, Abcb10, Abcb1a, Abcb1b, Abcb4, Abcb5, Abcb6, Abcb7, Abcb8, Abcb9, Abcc1, Abcc10, Abcc2, Abcc3, Abcc4, Abcc5, Abcc6, Abcc9, Abcd1, Abcd2, Abcd3, Abcd4, Abce1, Abcf1, Abcf2,
Abcf3, Abcg1, Abcg2, Abcg3, Abcg4, Abcg5, Abcg8, Abhd10, Abhd11, Abhd12, Abhd13, Abhd14a, Abhd14b, Abhd15, Abhd16a, Abhd17a, Abhd17b, Abhd17c, Abhd18, Abhd2, Abhd3, Abhd4, Abhd5, Abhd6, Abhd8,
Abi1, Abi2, Abi3, Abi3bp, Abitram, Abl1, Abl2, Ablim1, Ablim2, Ablim3, Abr, Abra, Abracl, Abraxas1, Abraxas2, Abt1, Abtb1, Abtb2, Abtb3, Acaa1a, Acaa2, Acaca, Acacb, Acad10, Acad11,
Acad12, Acad8, Acad9, Acadl, Acadm, Acads, Acadsb, Acadvl, Acap2, Acap3, Acat1, Acat2, Acat3, Acbd3, Acbd4, Acbd5, Acbd6, Accs, Acd, Ace, Ace3, Acer2, Acer3, Ache, Acin1,
Ackr3, Ackr4, Acly, Acmsd, Acnat2, Aco1, Aco2, Acod1, Acot1, Acot11, Acot12, Acot13, Acot2, Acot4, Acot5, Acot6, Acot7, Acot8, Acot9, Acox1, Acox2, Acox3, Acoxl, Acp1, Acp2,
Acp3, Acp5, Acp6, Acrbp, Acsbg1, Acsbg2, Acsbg3, Acsf2, Acsf3, Acsl1, Acsl3, Acsl4, Acsl5, Acsl6, Acsm1, Acsm3, Acsm5, Acss1, Acss2, Acss3, Acta2, Actb, Actg1, Actg2, Actl11,
Actl6a, Actl6b, Actn1, Actn2, Actn3, Actn4, Actr10, Actr1a, Actr1b, Actr2, Actr3, Actr3b, Actr5, Actr6, Actr8, Actrt3, Acvr1, Acvr1b, Acvr1c, Acvr2a, Acvr2b, Acvrl1, Acy1, Acy3, Acyp1,
Acyp2, Ada, Adad1, Adam10, Adam11, Adam12, Adam15, Adam17, Adam19, Adam1b, Adam22, Adam23, Adam24, Adam28, Adam32, Adam33, Adam5, Adam8, Adam9, Adamts1, Adamts10, Adamts12, Adamts14, Adamts15, Adamts17,
Adamts18, Adamts19, Adamts2, Adamts20, Adamts3, Adamts4, Adamts5, Adamts6, Adamts7, Adamts8, Adamts9, Adamtsl1, Adamtsl2, Adamtsl3, Adamtsl4, Adamtsl5, Adap1, Adap2, Adar, Adarb1, Adat1, Adat3, Adck1, Adck2, Adck5,
Adcy1, Adcy10, Adcy2, Adcy3, Adcy5, Adcy6, Adcy7, Adcy8, Adcy9, Adcyap1r1, Add1, Add3, Adgb, Adgra1, Adgra2, Adgra3, Adgrb1, Adgrb2, Adgrb3, Adgrd1, Adgre5, Adgrf1, Adgrg1, Adgrg2, Adgrg5,
Adgrg6, Adgrl1, Adgrl2, Adgrl3, Adgrv1, Adh1, Adh4, Adh5, Adh6a, Adh7, Adhfe1, Adi1, Adig, Adipor1, Adipor2, Adk, Adm, Adnp, Adnp2, Ado, Adora2a, Adora2b, Adora3, Adpgk, Adprh,
Adprhl1, Adprm, Adprs, Adra1b, Adra1d, Adra2b, Adrb1, Adrb2, Adrm1, Adsl, Adss1, Adss2, Adtrp, Aebp1, Aebp2, Aen, Afap1, Afap1l1, Afap1l2, Afdn, Aff1, Aff2, Aff4, Afg1l, Afg2a,
Afg3l1, Afg3l2, Afmid, Aftph, Aga, Agap1, Agap2, Agap3, Agbl2, Agbl3, Agbl5, Agfg1, Agfg2, Aggf1, Agk, Agl, Agmat, Agmo, Ago1, Ago2, Ago3, Ago4, Agpat1, Agpat2, Agpat3,
Agpat4, Agpat5, Agps, Agr3, Agrn, Agrp, Agt, Agtpbp1, Agtr1a, Agtr1b, Agtrap, Agxt, Ahctf1, Ahcy, Ahcyl1, Ahcyl2, Ahdc1, Ahi1, Ahnak, Ahnak2, Ahsa1, Ahsa2, Ahsg, AI854703, AI987944,
Aicda, Aida, Aif1, Aif1l, Aifm1, Aifm2, Aifm3, Aig1, Aim2, Aimp1, Aimp2, Aip, Aipl1, Aire, Airim, Ajm1, Ajuba, Ak1, Ak2, Ak3, Ak4, Ak5, Ak6, Ak8, Ak9,
Akain1, Akap1, Akap10, Akap11, Akap12, Akap13, Akap17b, Akap3, Akap5, Akap7, Akap8, Akap8l, Akap9, Akip1, Akirin1, Akirin2, Akna, Aknad1, Akr1a1, Akr1b1, Akr1b10, Akr1b7, Akr1b8, Akr1c13, Akr1c14,
Akr1c19, Akr1cl, Akr1d1, Akr1e1, Akr7a5, Akt1, Akt1s1, Akt2, Akt3, Aktip, Alad, Alas1, Alb, Albfm1, Alcam, Aldh16a1, Aldh18a1, Aldh1a1, Aldh1a2, Aldh1a3, Aldh1a7, Aldh1b1, Aldh1l1, Aldh1l2, Aldh2,
Aldh3a1, Aldh3a2, Aldh3b1, Aldh3b2, Aldh3b3, Aldh4a1, Aldh5a1, Aldh6a1, Aldh7a1, Aldh8a1, Aldh9a1, Aldoa, Aldob, Aldoc, Alg1, Alg10, Alg11, Alg12, Alg13, Alg14, Alg2, Alg3, Alg5, Alg6, Alg8,
Alg9, Alkbh1, Alkbh2, Alkbh3, Alkbh4, Alkbh5, Alkbh6, Alkbh7, Alkbh8, Allc, Alms1, Alox12b, Alox12e, Alox15, Alox5, Alox5ap, Aloxe3, Alpk1, Alpk2, Alpk3, Alpl, Als2, Als2cl, Alx3, Alyref,
Alyref2, Amacr, Ambp, Ambra1, Amd1, Amdhd1, Amdhd2, Amelx, Amer1, Amer2, Amer3, Amfr, Amh, Amhr2, Amigo1, Amigo2, Amigo3, Ammecr1, Ammecr1l, Amn, Amn1, Amot, Amotl1, Amotl2, Ampd2,
Ampd3, Amph, Amt, Amy1, Amz1, Amz2, Anapc1, Anapc10, Anapc11, Anapc13, Anapc15, Anapc16, Anapc2, Anapc4, Anapc5, Anapc7, Ang, Ang2, Angel1, Angel2, Angpt1, Angpt4, Angptl1, Angptl2, Angptl3,
Angptl4, Angptl6, Angptl7, Angptl8, Ank, Ank1, Ank2, Ank3, Ankdd1a, Ankdd1b, Ankef1, Ankfn1, Ankfy1, Ankhd1, Ankib1, Ankle1, Ankle2, Ankmy1, Ankmy2, Ankra2, Ankrd1, Ankrd10, Ankrd11, Ankrd12, Ankrd13a,
Ankrd13b, Ankrd13c, Ankrd13d, Ankrd16, Ankrd17, Ankrd2, Ankrd22, Ankrd23, Ankrd24, Ankrd26, Ankrd27, Ankrd28, Ankrd29, Ankrd33b, Ankrd34a, Ankrd34b, Ankrd35, Ankrd37, Ankrd39, Ankrd40, Ankrd42, Ankrd44, Ankrd46, Ankrd50, Ankrd52,
Ankrd54, Ankrd55, Ankrd6, Ankrd63, Ankrd9, Anks1, Anks1b, Anks3, Anks4b, Anks6, Ankzf1, Anln, Ano1, Ano10, Ano2, Ano4, Ano5, Ano6, Ano8, Anp32a, Anp32b, Anp32e, Anpep, Antkmt, Antxr1,
Antxr2, Anxa1, Anxa11, Anxa2, Anxa2r2, Anxa3, Anxa4, Anxa5, Anxa6, Anxa7, Anxa9, Aoah, Aoc3, Aox1, Aox3, Aox4, Ap1ar, Ap1b1, Ap1g1, Ap1g2, Ap1m1, Ap1m2, Ap1s1, Ap1s2, Ap1s3,
Ap2a1, Ap2a2, Ap2b1, Ap2m1, Ap2s1, Ap3b1, Ap3d1, Ap3m1, Ap3m2, Ap3s1, Ap3s2, Ap4b1, Ap4e1, Ap4m1, Ap4s1, Ap5b1, Ap5m1, Ap5s1, Ap5z1, Apaf1, Apba1, Apba3, Apbb1, Apbb1ip, Apbb2,
Apbb3, Apc, Apc2, Apcdd1, Apcs, Apeh, Apex1, Apex2, Aph1a, Aph1b, Aph1c, Api5, Apip, Aplf, Aplp2, Apmap, Apoa1, Apoa2, Apoa4, Apoa5, Apob, Apobec1, Apobec3, Apobr, Apoc1,
Apoc2, Apoc3, Apoc4, Apod, Apoe, Apof, Apoh, Apol10b, Apol6, Apol8, Apold1, Apon, Apoo, Apool, App, Appbp2, Appl1, Appl2, Aprt, Aptx, Aqp1, Aqp11, Aqp3, Aqp5, Aqp7,
Aqp8, Aqp9, Aqr, Ar, Araf, Arap1, Arap2, Arap3, Arb2a, Arc, Arcn1, Arel1, Arf1, Arf2, Arf3, Arf4, Arf5, Arf6, Arfgap1, Arfgap2, Arfgap3, Arfgef1, Arfgef2, Arfgef3, Arfip1,
Arfip2, Arfrp1, Arg1, Arg2, Arglu1, Arhgap1, Arhgap10, Arhgap11a, Arhgap12, Arhgap17, Arhgap18, Arhgap19, Arhgap20, Arhgap21, Arhgap22, Arhgap23, Arhgap24, Arhgap25, Arhgap26, Arhgap27, Arhgap28, Arhgap29, Arhgap31, Arhgap32, Arhgap33,
Arhgap35, Arhgap36, Arhgap39, Arhgap4, Arhgap40, Arhgap42, Arhgap44, Arhgap45, Arhgap6, Arhgap8, Arhgap9, Arhgdia, Arhgef1, Arhgef10, Arhgef10l, Arhgef11, Arhgef12, Arhgef15, Arhgef16, Arhgef17, Arhgef18, Arhgef19, Arhgef2, Arhgef25, Arhgef26,
Arhgef28, Arhgef3, Arhgef37, Arhgef38, Arhgef39, Arhgef4, Arhgef40, Arhgef5, Arhgef6, Arhgef7, Arhgef9, Arid1a, Arid1b, Arid2, Arid3a, Arid3b, Arid3c, Arid4a, Arid4b, Arid5a, Arid5b, Arih1, Arih2, Ark2c, Ark2n,
Arl1, Arl10, Arl13a, Arl13b, Arl14, Arl14ep, Arl15, Arl16, Arl2, Arl2bp, Arl3, Arl4a, Arl4c, Arl4d, Arl5a, Arl5b, Arl5c, Arl6, Arl6ip1, Arl6ip4, Arl6ip5, Arl6ip6, Arl8a, Arl8b, Armc1,
Armc10, Armc2, Armc5, Armc6, Armc7, Armc8, Armc9, Armcx1, Armcx2, Armcx3, Armcx4, Armcx5, Armcx6, Armh1, Armh3, Armh4, Arnt, Arnt2, Arpc1a, Arpc1b, Arpc2, Arpc3, Arpc4, Arpc5, Arpc5l,
Arpin, Arpp19, Arpp21, Arr3, Arrb1, Arrb2, Arrdc1, Arrdc2, Arrdc3, Arrdc4, Arsa, Arsb, Arsg, Arsi, Arsj, Arsk, Art3, Art4, Art5, Artn, Arv1, Arvcf, As3mt, Asah1, Asap1,
Asap2, Asap3, Asb1, Asb10, Asb12, Asb13, Asb15, Asb2, Asb3, Asb4, Asb6, Asb7, Asb8, Ascc1, Ascc2, Ascc3, Ascl2, Ascl3, Ascl4, Ascl5, Asf1a, Asf1b, Asgr1, Asgr2, Ash1l,
Ash2l, Asic1, Asic2, Asic3, Asic4, Asic5, Asl, Asns, Asnsd1, Aspa, Aspdh, Aspg, Asph, Asphd1, Asphd2, Aspm, Aspn, Aspscr1, Asrgl1, Ass1, Aste1, Astl, Astn1, Asxl1, Asxl2,
Asxl3, Atad1, Atad2, Atad2b, Atad3a, Atad5, Atat1, Ate1, Atf1, Atf2, Atf3, Atf4, Atf5, Atf6, Atf6b, Atf7, Atf7ip, Atf7ip2, Atg10, Atg101, Atg12, Atg13, Atg14, Atg16l1, Atg16l2,
Atg2a, Atg2b, Atg3, Atg4a, Atg4b, Atg4c, Atg4d, Atg5, Atg7, Atg9a, Atg9b, Atic, Atl1, Atl2, Atl3, Atm, Atmin, Atn1, Atoh7, Atoh8, Atosa, Atosb, Atox1, Atp10a, Atp10b,
Atp10d, Atp11a, Atp11b, Atp11c, Atp12a, Atp13a1, Atp13a2, Atp13a3, Atp13a4, Atp13a5, Atp1a1, Atp1a2, Atp1a4, Atp1b1, Atp1b2, Atp1b3, Atp23, Atp2a2, Atp2a3, Atp2b1, Atp2b2, Atp2b4, Atp2c1, Atp2c2, Atp4a,
Atp4b, Atp5f1a, Atp5f1b, Atp5f1c, Atp5f1d, Atp5f1e, Atp5if1, Atp5mc1, Atp5mc2, Atp5mc3, Atp5me, Atp5mf, Atp5mg, Atp5mj, Atp5mk, Atp5pb, Atp5pd, Atp5pf, Atp5po, Atp6ap1, Atp6ap2, Atp6v0a1, Atp6v0a2, Atp6v0a4, Atp6v0b,
Atp6v0c, Atp6v0d1, Atp6v0d2, Atp6v0e, Atp6v0e2, Atp6v1a, Atp6v1b2, Atp6v1c1, Atp6v1d, Atp6v1e1, Atp6v1f, Atp6v1g1, Atp6v1g2, Atp6v1h, Atp7a, Atp7b, Atp8a1, Atp8a2, Atp8b1, Atp8b2, Atp8b3, Atp8b4, Atp8b5, Atp9a, Atp9b,
Atpaf1, Atpaf2, Atpsckmt, Atr, Atraid, Atrip, Atrn, Atrnl1, Atrx, Atxn1, Atxn10, Atxn1l, Atxn2, Atxn2l, Atxn3, Atxn7, Atxn7l1, Atxn7l2, Atxn7l3, Atxn7l3b, AU040320, AU041133, Auh, Aunip, Aup1,
Aurka, Aurkaip1, Aurkb, Auts2, Aven, Avil, Avl9, Avp, Avpi1, Avpr1a, Avpr1b, AW146154, AW551984, AW554918, Axdnd1, Axin1, Axin2, Axl, AY074887, Azgp1, Azi2, Azin1, Azin2, B230217C12Rik, B230307C23Rik,
B2m, B3galnt1, B3galnt2, B3galt1, B3galt4, B3galt5, B3galt6, B3galt9, B3gat1, B3gat3, B3glct, B3gnt2, B3gnt3, B3gnt7, B3gnt8, B3gnt9, B430218F22Rik, B4galnt1, B4galnt3, B4galnt4, B4galt1, B4galt2, B4galt3, B4galt4, B4galt5,
B4galt6, B4galt7, B4gat1, B630019K06Rik, B930094E09Rik, B9d1, B9d2, Baalc, Baat, Babam1, Babam2, Bacc1, Bace1, Bace2, Bach1, Bach2, Bad, Bag1, Bag2, Bag3, Bag4, Bag5, Bag6, Bahcc1, Bahd1,
Baiap2, Baiap2l1, Baiap2l2, Baiap3, Bak1, Bambi, Banf1, Bank1, Banp, Bap1, Bard1, Barhl1, Barhl2, Basp1, Batf2, Batf3, Bax, Baz1a, Baz1b, Baz2a, Baz2b, BB014433, Bbc3, Bbip1, Bbof1,
Bbox1, Bbs1, Bbs10, Bbs12, Bbs2, Bbs4, Bbs5, Bbs7, Bbs9, Bbx, BC024978, BC025920, BC029722, BC030500, BC034090, BC048679, BC049762, BC051142, BC106179, Bcam, Bcan, Bcap29, Bcap31, Bcar1, Bcar3,
Bcas2, Bcas3, Bcat1, Bcat2, Bccip, Bcdin3d, Bche, Bckdha, Bckdhb, Bckdk, Bcl10, Bcl11a, Bcl11b, Bcl2, Bcl2l1, Bcl2l11, Bcl2l12, Bcl2l13, Bcl2l15, Bcl2l2, Bcl3, Bcl6, Bcl6b, Bcl7a, Bcl7b,
Bcl7c, Bcl9, Bcl9l, Bclaf1, Bclaf3, Bco1, Bco2, Bcor, Bcorl1, Bcr, Bcs1l, Bdh1, Bdh2, Bdkrb1, Bdkrb2, Bdnf, Bdp1, Bean1, Becn1, Begain, Bend3, Bend4, Bend5, Bend6, Bend7,
Best1, Bet1, Bet1l, Bfar, Bfsp1, Bfsp2, Bglap3, Bgn, Bhlha15, Bhlhb9, Bhlhe40, Bhlhe41, Bhmt, Bhmt2, Bicc1, Bicd1, Bicd2, Bicdl1, Bicdl2, Bicral, Bid, Bik, Bin1, Bin3, Birc2,
Birc3, Birc5, Birc6, Birc7, Bivm, Blcap, Blm, Blmh, Blnk, Bloc1s1, Bloc1s2, Bloc1s3, Bloc1s4, Bloc1s5, Bloc1s6, Bltp1, Bltp3a, Bltp3b, Blvra, Blvrb, Blzf1, Bmal1, Bmal2, Bmf, Bmi1,
Bmp1, Bmp2, Bmp2k, Bmp3, Bmp6, Bmp7, Bmp8a, Bmper, Bmpr1a, Bmpr1b, Bmpr2, Bms1, Bmyc, Bnc1, Bnc2, Bnip1, Bnip2, Bnip3, Bnip3l, Boc, Bod1, Bod1l, Bok, Bola1, Bola2,
Bola3, Boll, Bop1, Bora, Borcs5, Borcs6, Borcs7, Borcs8, Bpgm, Bphl, Bpifb4, Bpifb5, Bpnt1, Bpnt2, Bptf, Braf, Brap, Brat1, Brca1, Brca2, Brcc3, Brd1, Brd10, Brd2, Brd3,
Brd4, Brd7, Brd8, Brd9, Brdt, Brf1, Brf2, Bri3, Bri3bp, Brip1, Brix1, Brk1, Brme1, Brms1, Brms1l, Brox, Brpf1, Brpf3, Brsk1, Brsk2, Brwd1, Brwd3, Bscl2, Bsdc1, Bsg,
Bsn, Bspry, Bst1, Bst2, Btaf1, Btbd1, Btbd10, Btbd16, Btbd17, Btbd19, Btbd2, Btbd3, Btbd6, Btbd7, Btbd8, Btbd9, Btc, Btd, Btf3, Btf3l4, Btg1, Btg2, Btg3, Btn2a2, Btrc,
Bub1, Bub1b, Bub3, Bud13, Bud23, Bud31, Bysl, Bzw1, Bzw2, C130050O18Rik, C1d, C1galt1, C1galt1c1, C1qbp, C1ql1, C1ql2, C1ql4, C1qtnf1, C1qtnf2, C1qtnf3, C1qtnf5, C1qtnf6, C1qtnf7, C1ra, C1rb,
C1rl, C1s1, C2, C2cd2, C2cd2l, C2cd3, C2cd4b, C2cd4c, C2cd5, C3, C4b, C7, C730034F03Rik, C8b, C8g, C9, Ca11, Ca12, Ca13, Ca14, Ca2, Ca4, Ca5a, Ca5b, Ca7,
Ca8, Ca9, Caap1, Cab39, Cab39l, Cabcoco1, Cabin1, Cables1, Cables2, Cabp1, Cabp7, Cabyr, Cacfd1, Cachd1, Cacna1a, Cacna1b, Cacna1c, Cacna1d, Cacna1e, Cacna1g, Cacna1h, Cacna1s, Cacna2d1, Cacna2d2, Cacna2d3,
Cacna2d4, Cacnb1, Cacnb2, Cacnb3, Cacnb4, Cacng2, Cacng3, Cacng4, Cacng6, Cacng7, Cacng8, Cactin, Cacul1, Cacybp, Cad, Cadm1, Cadm3, Cadm4, Cadps2, Cage1, Calca, Calcoco1, Calcrl, Cald1, Calhm2,
Calhm5, Calhm6, Calm1, Calm2, Calm3, Calml3, Calml4, Caln1, Calr, Calr3, Calr4, Calu, Camk1, Camk1d, Camk1g, Camk2a, Camk2b, Camk2d, Camk2g, Camk2n1, Camk2n2, Camk4, Camkk1, Camkk2, Camkmt,
Camkv, Caml, Camp, Camsap1, Camsap2, Camta1, Camta2, Cand1, Cand2, Cant1, Canx, Cap1, Cap2, Capn1, Capn10, Capn12, Capn15, Capn2, Capn3, Capn5, Capn7, Capns1, Caprin1, Caprin2, Capsl,
Capza1, Capza2, Capzb, Card10, Card14, Card19, Card6, Card9, Carf, Carhsp1, Carinh, Carm1, Carmil1, Carmil3, Carnmt1, Carns1, Cars1, Cars2, Casc3, Casd1, Cask, Caskin1, Caskin2, Casp12, Casp16,
Casp2, Casp3, Casp4, Casp6, Casp7, Casp8, Casp8ap2, Casp9, Casq1, Casq2, Cast, Castor1, Castor2, Casz1, Cat, Catip, Catsper2, Catsperd, Catspere2, Catsperg1, Catsperz, Cav1, Cav2, Cav3, Cavin1,
Cavin2, Cavin3, Cbarp, Cbfa2t2, Cbfa2t3, Cbfb, Cbl, Cblb, Cblc, Cbll1, Cbln1, Cbln3, Cbr1, Cbr2, Cbr3, Cbr4, Cbs, Cbx1, Cbx2, Cbx4, Cbx5, Cbx6, Cbx7, Cbx8, Cby1,
Cc2d1a, Cc2d1b, Cc2d2a, Ccar1, Ccar2, Ccbe1, Ccdc102a, Ccdc106, Ccdc107, Ccdc110, Ccdc112, Ccdc116, Ccdc117, Ccdc12, Ccdc120, Ccdc121, Ccdc122, Ccdc124, Ccdc126, Ccdc127, Ccdc13, Ccdc134, Ccdc136, Ccdc137, Ccdc138,
Ccdc14, Ccdc141, Ccdc146, Ccdc148, Ccdc149, Ccdc15, Ccdc150, Ccdc157, Ccdc158, Ccdc159, Ccdc160, Ccdc162, Ccdc163, Ccdc166, Ccdc167, Ccdc169, Ccdc17, Ccdc170, Ccdc171, Ccdc174, Ccdc177, Ccdc18, Ccdc181, Ccdc184, Ccdc186,
Ccdc191, Ccdc192, Ccdc201, Ccdc22, Ccdc24, Ccdc25, Ccdc28a, Ccdc28b, Ccdc3, Ccdc30, Ccdc32, Ccdc33, Ccdc34, Ccdc38, Ccdc39, Ccdc40, Ccdc42, Ccdc43, Ccdc47, Ccdc50, Ccdc51, Ccdc57, Ccdc59, Ccdc6, Ccdc61,
Ccdc62, Ccdc63, Ccdc66, Ccdc68, Ccdc69, Ccdc71, Ccdc71l, Ccdc73, Ccdc74a, Ccdc77, Ccdc78, Ccdc7b, Ccdc8, Ccdc80, Ccdc81, Ccdc82, Ccdc83, Ccdc85b, Ccdc85c, Ccdc86, Ccdc87, Ccdc88a, Ccdc88c, Ccdc89, Ccdc9,
Ccdc90b, Ccdc91, Ccdc92, Ccdc92b, Ccdc93, Ccdc97, Ccdc9b, Ccer1, Cchcr1, Ccin, Cck, Ccl11, Ccl17, Ccl2, Ccl24, Ccl25, Ccl27a, Ccl28, Ccl7, Ccl9, Ccm2, Ccm2l, Ccn1, Ccn2, Ccn3,
Ccn4, Ccn5, Ccna1, Ccna2, Ccnb1, Ccnb2, Ccnc, Ccnd1, Ccnd2, Ccnd3, Ccndbp1, Ccne1, Ccne2, Ccnf, Ccng1, Ccng2, Ccnh, Ccni, Ccnj, Ccnjl, Ccnk, Ccnl1, Ccnl2, Ccno, Ccnq,
Ccnt1, Ccnt2, Ccny, Ccnyl1, Ccp110, Ccpg1, Ccr10, Ccr2, Ccr5, Ccr9, Ccrl2, Ccs, Ccsap, Ccser1, Ccser2, Cct2, Cct3, Cct4, Cct5, Cct6b, Cct7, Cct8, Ccz1, Cd109, Cd14,
Cd151, Cd160, Cd163, Cd164, Cd164l2, Cd1d1, Cd1d2, Cd2, Cd200, Cd200l1, Cd207, Cd22, Cd226, Cd248, Cd24a, Cd274, Cd276, Cd28, Cd2ap, Cd2bp2, Cd300c, Cd300lf, Cd302, Cd320, Cd34,
Cd36, Cd37, Cd40, Cd44, Cd46, Cd47, Cd48, Cd55, Cd55b, Cd59a, Cd59b, Cd63, Cd68, Cd72, Cd74, Cd79b, Cd81, Cd82, Cd83, Cd84, Cd9, Cd96, Cd99l2, Cda, Cdadc1,
Cdan1, Cdc123, Cdc14a, Cdc14b, Cdc16, Cdc20, Cdc20b, Cdc23, Cdc25a, Cdc25b, Cdc25c, Cdc26, Cdc27, Cdc34, Cdc34b, Cdc37, Cdc37l1, Cdc40, Cdc42, Cdc42bpa, Cdc42bpb, Cdc42bpg, Cdc42ep1, Cdc42ep2, Cdc42ep3,
Cdc42ep4, Cdc42ep5, Cdc42se1, Cdc42se2, Cdc45, Cdc50a, Cdc50b, Cdc5l, Cdc6, Cdc7, Cdc73, Cdca2, Cdca3, Cdca4, Cdca5, Cdca7, Cdca7l, Cdca8, Cdcp1, Cdh1, Cdh10, Cdh11, Cdh13, Cdh15, Cdh18,
Cdh19, Cdh2, Cdh22, Cdh23, Cdh24, Cdh26, Cdh3, Cdh4, Cdh5, Cdh6, Cdhr5, Cdin1, Cdip1, Cdipt, Cdiptos, Cdk1, Cdk10, Cdk11b, Cdk12, Cdk13, Cdk14, Cdk15, Cdk16, Cdk17, Cdk18,
Cdk19, Cdk2, Cdk20, Cdk2ap1, Cdk2ap2, Cdk4, Cdk5, Cdk5r1, Cdk5r2, Cdk5rap1, Cdk5rap2, Cdk5rap3, Cdk6, Cdk7, Cdk8, Cdk9, Cdkal1, Cdkl1, Cdkl2, Cdkl3, Cdkl5, Cdkn1a, Cdkn1b, Cdkn1c, Cdkn2a,
Cdkn2aip, Cdkn2b, Cdkn2c, Cdkn2d, Cdkn3, Cdnf, Cdo1, Cdon, Cdpf1, Cdr2, Cdr2l, Cdrt4, Cds1, Cds2, Cdsn, Cdt1, Cdv3, Cdx2, Cdyl, Cdyl2, Ceacam1, Ceacam15, Ceacam2, Cebpa, Cebpb,
Cebpd, Cebpg, Cebpz, Cebpzos, Cecr2, Cela1, Cela2a, Cela3a, Cela3b, Celf1, Celf2, Celf3, Celf5, Celf6, Celsr1, Celsr2, Celsr3, Cemip, Cemip2, Cenatac, Cend1, Cenpa, Cenpb, Cenpc1, Cenpe,
Cenpf, Cenph, Cenpi, Cenpk, Cenpl, Cenpm, Cenpn, Cenpo, Cenpp, Cenpq, Cenps, Cenpt, Cenpu, Cenpv, Cenpw, Cenpx, Cep104, Cep112, Cep120, Cep126, Cep128, Cep131, Cep135, Cep152, Cep162,
Cep164, Cep170, Cep170b, Cep19, Cep192, Cep20, Cep250, Cep290, Cep295, Cep295nl, Cep350, Cep41, Cep43, Cep44, Cep55, Cep57, Cep57l1, Cep63, Cep68, Cep70, Cep72, Cep76, Cep78, Cep83, Cep85,
Cep85l, Cep89, Cep95, Cep97, Cept1, Cer1, Cercam, Cerk, Cerkl, Cers1, Cers2, Cers3, Cers4, Cers5, Cers6, Cert1, Ces1a, Ces1b, Ces1d, Ces1e, Ces1f, Ces1g, Ces2a, Ces2c, Ces2e,
Ces2g, Ces2h, Ces3b, Cetn2, Cetn3, Cetn4, Cfap100, Cfap119, Cfap126, Cfap157, Cfap161, Cfap184, Cfap20, Cfap206, Cfap210, Cfap221, Cfap251, Cfap263, Cfap298, Cfap299, Cfap300, Cfap36, Cfap410, Cfap44, Cfap45,
Cfap46, Cfap52, Cfap53, Cfap54, Cfap57, Cfap58, Cfap61, Cfap65, Cfap69, Cfap70, Cfap74, Cfap77, Cfap91, Cfap97, Cfap97d1, Cfap97d2, Cfb, Cfd, Cfdp1, Cfh, Cfhr1, Cfhr2, Cfi, Cfl1, Cfl2,
Cflar, Cftr, Cgas, Cggbp1, Cgn, Cgnl1, Cgref1, Cgrrf1, Ch25h, Chac1, Chac2, Chad, Chadl, Chaf1a, Chaf1b, Champ1, Chchd1, Chchd10, Chchd2, Chchd2l2, Chchd3, Chchd4, Chchd5, Chchd6, Chchd7,
Chd1, Chd1l, Chd2, Chd3, Chd4, Chd5, Chd6, Chd7, Chd8, Chd9, Chdh, Chek1, Chek2, Cherp, Chfr, Chic1, Chic2, Chid1, Chil5, Chit1, Chka, Chkb, Chm, Chmp1a, Chmp1b2,
Chmp2a, Chmp2b, Chmp3, Chmp4b, Chmp5, Chmp6, Chmp7, Chn1, Chn2, Chodl, Chordc1, Chp1, Chp2, Chpf, Chpf2, Chpt1, Chrac1, Chrd, Chrdl1, Chrdl2, Chrm1, Chrm2, Chrm3, Chrm5, Chrna2,
Chrna4, Chrna7, Chrnb1, Chrne, Chst1, Chst10, Chst11, Chst12, Chst13, Chst14, Chst15, Chst2, Chst3, Chst8, Chsy1, Chsy3, Chtf18, Chtf8, Chtop, Chuk, Churc1, Ciao1, Ciao2a, Ciao2b, Ciao3,
Ciapin1, Ciart, Cib1, Cib2, Cib4, Cibar1, Cibar2, Cic, Cidea, Cideb, Cidec, Cilk1, Cilp, Cilp2, Cimap1c, Cimap1d, Cimap2, Cimip2b, Cimip2c, Cimip3, Cimip5, Cinp, Cip2a, Cipc, Cirbp,
Cirsr, Cisd1, Cisd2, Cisd3, Cish, Cit, Cited1, Cited2, Cited4, Ciz1, Ckap2, Ckap2l, Ckap4, Ckap5, Ckb, Cklf, Cks1b, Cks2, Clasp1, Clasrp, Clba1, Clca1, Clca2, Clca3a1, Clca3a2,
Clcc1, Clcf1, Clcn2, Clcn3, Clcn4, Clcn5, Clcn6, Clcn7, Clcnka, Clcnkb, Cldn1, Cldn10, Cldn12, Cldn14, Cldn15, Cldn2, Cldn22, Cldn23, Cldn3, Cldn34c1, Cldn4, Cldn5, Cldn7, Cldn8, Cldn9,
Cldnd1, Clec10a, Clec11a, Clec14a, Clec16a, Clec1b, Clec2d, Clec2g, Clec2l, Clec3b, Clec4a1, Clec4g, Clhc1, Clic1, Clic4, Clic6, Clint1, Clip1, Clip2, Clip3, Clk1, Clk2, Clk3, Clk4, Clmn,
Clmp, Cln3, Cln5, Cln6, Cln8, Clns1a, Clock, Clp1, Clpb, Clpp, Clptm1, Clptm1l, Clpx, Clspn, Clstn1, Clstn2, Clstn3, Clta, Cltb, Cltc, Cltrn, Clu, Cluh, Clvs1, Clvs2,
Clybl, Cmah, Cmas, Cmbl, Cmc1, Cmc2, Cmc4, Cmip, Cmklr1, Cmpk1, Cmpk2, Cmss1, Cmtm1, Cmtm3, Cmtm4, Cmtm5, Cmtm6, Cmtm7, Cmtm8, Cmtr1, Cmtr2, Cmya5, Cnbd2, Cnbp, Cndp1,
Cndp2, Cnep1r1, Cngb1, Cnih1, Cnih2, Cnih3, Cnih4, Cnksr1, Cnksr3, Cnmd, Cnn1, Cnn2, Cnn3, Cnnm2, Cnnm3, Cnnm4, Cnot1, Cnot10, Cnot11, Cnot12, Cnot2, Cnot3, Cnot4, Cnot6, Cnot6l,
Cnot7, Cnot8, Cnot9, Cnp, Cnppd1, Cnpy2, Cnpy3, Cnpy4, Cnr1, Cnr2, Cnrip1, Cnst, Cntd1, Cntfr, Cntln, Cntn1, Cntn2, Cntn5, Cntnap1, Cntnap2, Cntrl, Cntrob, Coa3, Coa4, Coa5,
Coa6, Coa7, Coa8, Coasy, Cobl, Cobll1, Cog1, Cog2, Cog3, Cog4, Cog5, Cog6, Cog7, Cog8, Coil, Col12a1, Col13a1, Col14a1, Col15a1, Col16a1, Col17a1, Col18a1, Col1a1, Col1a2, Col22a1,
Col23a1, Col24a1, Col25a1, Col26a1, Col27a1, Col28a1, Col3a1, Col4a1, Col4a2, Col4a3, Col4a4, Col4a5, Col5a1, Col5a2, Col5a3, Col6a1, Col6a2, Col6a3, Col6a4, Col6a5, Col6a6, Col7a1, Col8a1, Col8a2, Col9a2,
Col9a3, Colec10, Colec12, Colgalt1, Colgalt2, Colq, Commd1, Commd10, Commd1b, Commd2, Commd3, Commd4, Commd5, Commd6, Commd7, Commd8, Commd9, Comt, Comtd1, Cop1, Copa, Copb1, Copb2, Cope, Copg1,
Copg2, Coprs, Cops2, Cops3, Cops4, Cops5, Cops6, Cops7a, Cops7b, Cops8, Cops9, Copz1, Copz2, Coq10b, Coq2, Coq3, Coq4, Coq5, Coq6, Coq7, Coq8a, Coq8b, Coq9, Coro1a, Coro1b,
Coro1c, Coro2a, Coro2b, Coro6, Coro7, Cotl1, Cox10, Cox11, Cox14, Cox15, Cox16, Cox17, Cox18, Cox19, Cox20, Cox4i1, Cox4i2, Cox5a, Cox5b, Cox5b-ps, Cox6a1, Cox6b1, Cox6b2, Cox6c, Cox7a1,
Cox7a2, Cox7a2l, Cox7b, Cox7c, Cox8a, Cox8b, Coxfa4, Coxfa4l3, Cp, Cpa2, Cpa6, Cpap, Cpb2, Cpd, Cpe, Cpeb1, Cpeb2, Cpeb3, Cpeb4, Cped1, Cplane1, Cplane2, Cplx1, Cplx3, Cpm,
Cpn2, Cpne1, Cpne2, Cpne3, Cpne5, Cpne6, Cpne7, Cpne8, Cpne9, Cpox, Cpped1, Cpq, Cps1, Cpsf1, Cpsf2, Cpsf3, Cpsf4, Cpsf4l, Cpsf6, Cpsf7, Cpt1a, Cpt1b, Cpt1c, Cpt2, Cptp,
Cpxm1, Cpxm2, Cpz, Cr1l, Cr2, Crabp1, Crabp2, Cracd, Cracdl, Cracr2a, Cracr2b, Cradd, Cramp1, Crat, Crb1, Crb2, Crb3, Crbn, Crcp, Creb1, Creb3, Creb3l1, Creb3l2, Creb3l3, Creb3l4,
Creb5, Crebl2, Crebrf, Crebzf, Creg1, Creld1, Creld2, Crem, Crhr1, Crhr2, Crim1, Crip1, Crip2, Cript, Crispld2, Crk, Crkl, Crlf1, Crlf2, Crlf3, Crls1, Crnkl1, Crocc, Crocc2, Crot,
Crp, Crppa, Crtac1, Crtap, Crtc1, Crtc2, Crtc3, Crxos, Cry1, Cry2, Cryaa, Cryab, Cryba2, Crybb1, Crybb3, Crybg1, Crybg2, Cryge, Crygn, Crygs, Cryl1, Cryz, Cryzl1, Cryzl2, Cs

Transcription factor: Esr1 (estrogen receptor 1 (alpha))
